# porphyrin-containing compound biosynthetic process (GO:0006779)

Organism: Rattus norvegicus
Source: miEAA, GO Annotations indirect mature

microRNAs (1):
rno-miR-210-3p
